Organism: Homo sapiens
Source: Enrichr library PheWeb 2019
Set type: genes mapped to variants associated with a trait
Resource: http://pheweb.sph.umich.edu/

Genes (21):
- AFF2 (ALF transcription elongation factor 2)
- ATP8A2 (ATPase phospholipid transporting 8A2)
- BTNL9 (butyrophilin like 9)
- EEA1 (early endosome antigen 1)
- EPHB1 (EPH receptor B1)
- FGF12 (fibroblast growth factor 12)
- FHIT (fragile histidine triad diadenosine triphosphatase)
- FYRD1 (FYRN and FYRC domains INO80 complex interactor 1)
- HEPHL1 (hephaestin like 1)
- ID2 (inhibitor of DNA binding 2)
- KCNH2 (potassium voltage-gated channel subfamily H member 2)
- MBOAT1 (membrane bound glycerophospholipid O-acyltransferase 1)
- MCPH1 (microcephalin 1)
- NSUN7 (NOP2/Sun RNA methyltransferase family member 7)
- PANX1 (pannexin 1)
- PARL (presenilin associated rhomboid like)
- PELI2 (pellino E3 ubiquitin protein ligase family member 2)
- SIAE (sialic acid acetylesterase)
- TMEM132B (transmembrane protein 132B)
- TNIP3 (TNFAIP3 interacting protein 3)
- YEATS2 (YEATS domain containing 2)

Gene list: Atrioventricular block, complete
